Organism: Schizosaccharomyces pombe
Source: PomBase single-locus phenotype annotations

Genes whose perturbation gives this phenotype (7):
- mfs1 (MFS family transmembrane transporter Mfs1): mfs1delta (deletion, cell growth assay) PMID:22840777
- mfs3 (spermidine family transporter): mfs3delta (deletion, cell growth assay) PMID:22840777
- ntu1 (regulatory protein ntu1): ntu1delta (deletion, cell growth assay) PMID:22840777
- ntu2 (membrane-tethered transcription factor): ntu2delta (deletion, cell growth assay) PMID:22840777
- SPOM_SPBC1773.12 (transcription factor): SPBC1773.12delta (deletion, cell growth assay) PMID:22840777
- SPOM_SPBC1773.16C (transcription factor): SPBC1773.16cdelta (deletion, cell growth assay) PMID:22840777
- toe3 (transcription factor): toe3delta (deletion, cell growth assay) PMID:22840777

Phenotype: normal growth on purvalanol A
A phenotype in which vegetative cell population growth is normal (i.e. indistinguishable from wild type) in a medium containing purvalanol A.
Identifier: FYPO:0001795
Synonyms: normal cell population growth in presence of purvalanol A; normal cell population growth on purvalanol A; normal vegetative cell population growth on purvalanol A
Parent terms: is a normal vegetative cell population growth
